Organism: Pseudomonas aeruginosa PAO1
Source: Gene Ontology annotations
Aspect: molecular function
Evidence codes: IBA biological aspect of ancestor; IEA electronic annotation

Genes annotated directly (1):
- proA (gamma-glutamyl phosphate reductase): enables, IEA; IBA

GO term: glutamate-5-semialdehyde dehydrogenase (NADP+) activity
Catalysis of the reaction: L-glutamate 5-semialdehyde + NADP+ + phosphate = L-glutamyl 5-phosphate + H+ + NADPH.
Identifier: GO:0004350
Synonyms: glutamate-phosphate reductase activity; glutamylphosphate reductase activity
Parent terms: is a oxidoreductase activity, acting on the aldehyde or oxo group of donors, NAD or NADP as acceptor
